Organism: Saccharomyces cerevisiae
Source: TFLink, small-scale evidence

Targets (39):
- PIS1 (CDP-diacylglycerol--inositol 3-phosphatidyltransferase): chromatin immunoprecipitation array,filter trap assay,tag visualisation by enzyme assay [Yeastract]; PMID 12399584, 15343339, 18303948, 16709784, 24170807, 8264602 and 1 more
- STE6 (ATP-binding cassette a-factor transporter STE6): chromatin immunoprecipitation array,electrophoretic mobility shift assay [Yeastract]; PMID 12399584, 2673922, 11572776, 9171372, 15343339, 18303948 and 5 more
- CDC28 (cyclin-dependent serine/threonine-protein kinase CDC28): electrophoretic mobility shift assay [Yeastract]; PMID 2673922, 24170807
- STE12 (homeodomain family transcription factor STE12): array technology/partial DNA sequence identification by hybridization,electrophoretic mobility shift assay [Yeastract]; PMID 20385592, 1756728, 24170807
- MCM7 (DNA replication licensing factor MCM7): array technology/partial DNA sequence identification by hybridization,chromatin immunoprecipitation array,electrophoretic mobility shift assay [Yeastract]; PMID 9171372, 20385592, 18303948, 24170807, 11756540
- ARG1 (argininosuccinate synthase): array technology/partial DNA sequence identification by hybridization,chromatin immunoprecipitation assay,northern blot,tag visualisation by enzyme assay [Yeastract]; PMID 20625780, 20385592, 19233144, 15289616, 12024015, 24170807
- FLO11 (Flo11p): Identification by mass spectrometry [Yeastract]; PMID 23388641, 24170807
- CLB2 (B-type cyclin CLB2): array technology/partial DNA sequence identification by hybridization,chromatin immunoprecipitation array,chromatin immunoprecipitation assay,filter trap assay,northern blot [Yeastract]; PMID 12399584, 11572776, 10894549, 7565744, 15343339, 18303948 and 8 more
- CDC6 (AAA family ATPase CDC6): chromatin immunoprecipitation array,chromatin immunoprecipitation assay,northern blot [Yeastract]; PMID 12399584, 11572776, 9171372, 15343339, 18303948, 11756540 and 2 more
- PHO5 (acid phosphatase PHO5): array technology/partial DNA sequence identification by hybridization,northern blot [Yeastract]; PMID 20385592, 24170807, 19596791
- YGP1 (Ygp1p): array technology/partial DNA sequence identification by hybridization,chromatin immunoprecipitation array,northern blot [Yeastract]; PMID 16278448, 15343339, 20385592, 24170807
- CDC7 (serine/threonine protein kinase CDC7): electrophoretic mobility shift assay [Yeastract]; PMID 9171372, 24170807
- MFA1 (mating pheromone a): chromatin immunoprecipitation array,filter trap assay,fluorescence technology,northern blot,tag visualisation by enzyme assay [Yeastract]; PMID 1961765, 12399584, 11572776, 23022381, 15343339, 18303948 and 5 more
- PNC1 (nicotinamidase): array technology/partial DNA sequence identification by hybridization,northern blot [Yeastract]; PMID 16278448, 20385592, 24170807
- ACE2 (DNA-binding transcription factor ACE2): chromatin immunoprecipitation array,electrophoretic mobility shift assay [Yeastract]; PMID 12399584, 11572776, 15343339, 7565744, 18303948, 16709784 and 2 more
- CLN3 (cyclin CLN3): array technology/partial DNA sequence identification by hybridization,chromatin immunoprecipitation array,chromatin immunoprecipitation assay,electrophoretic mobility shift assay,filter trap assay,northern blot [Yeastract]; PMID 12399584, 9171372, 11572776, 15343339, 20385592, 18303948 and 5 more
- BAR1 (aspartyl protease BAR1): array technology/partial DNA sequence identification by hybridization,chromatin immunoprecipitation array,tag visualisation by enzyme assay [Yeastract]; PMID 12399584, 15343339, 20385592, 18303948, 16709784, 24170807 and 2 more
- ARO9 (aromatic-amino-acid:2-oxoglutarate transaminase): Identification by mass spectrometry,array technology/partial DNA sequence identification by hybridization [Yeastract]; PMID 20385592, 23388641, 24170807
- SIT1 (siderophore transporter): array technology/partial DNA sequence identification by hybridization,northern blot [Yeastract]; PMID 16278448, 20385592, 24170807
- RTC3 (Rtc3p): array technology/partial DNA sequence identification by hybridization,northern blot [Yeastract]; PMID 16278448, 20385592, 24170807
- URA1 (dihydroorotate dehydrogenase): northern blot [Yeastract]; PMID 16278448, 24170807
- SPS100 (Sps100p): northern blot [Yeastract]; PMID 16278448, 24170807
- MOB1 (Mob1p): chromatin immunoprecipitation array,chromatin immunoprecipitation assay,fluorescence microscopy [Yeastract]; PMID 26082499, 18303948, 24170807, 27010670
- SWI4 (SBF complex DNA-binding subunit SWI4): array technology/partial DNA sequence identification by hybridization,chromatin immunoprecipitation array,chromatin immunoprecipitation assay,northern blot [Yeastract]; PMID 12399584, 11572776, 9171372, 15343339, 20385592, 18303948 and 3 more
- AGA2 (Aga2p): chromatin immunoprecipitation array,electrophoretic mobility shift assay [Yeastract]; PMID 12399584, 11572776, 15343339, 18303948, 10568744, 12732146 and 2 more
- MFA2 (mating pheromone a): chromatin immunoprecipitation array,filter trap assay,tag visualisation by enzyme assay [Yeastract]; PMID 12399584, 11572776, 15343339, 18303948, 12732146, 24170807 and 3 more
- SWI5 (DNA-binding transcription factor SWI5): array technology/partial DNA sequence identification by hybridization,chromatin immunoprecipitation array,electrophoretic mobility shift assay,northern blot,nuclease assay [Yeastract]; PMID 1752436, 12399584, 11572776, 10894549, 7565744, 15343339 and 8 more
- ARG81 (Arg81p): array technology/partial DNA sequence identification by hybridization,enzymatic study [Yeastract]; PMID 8455631, 20385592, 24170807
- STE3 (Ste3p): array technology/partial DNA sequence identification by hybridization,chromatin immunoprecipitation array,tag visualisation by enzyme assay [Yeastract]; PMID 9171372, 20385592, 24170807, 8413280, 15604142
- SPO12 (Spo12p): chromatin immunoprecipitation array,electrophoretic mobility shift assay [Yeastract]; PMID 12399584, 11572776, 15343339, 18303948, 16709784, 12732146 and 2 more
- CDC5 (polo kinase CDC5): chromatin immunoprecipitation array,northern blot [Yeastract]; PMID 15343339, 7565744, 18303948, 24170807
- ASG7 (Asg7p): chromatin immunoprecipitation array,electrophoretic mobility shift assay [Yeastract]; PMID 24170807, 10568744, 18303948, 15604142
- MCM3 (MCM DNA helicase complex subunit MCM3): chromatin immunoprecipitation array,chromatin immunoprecipitation assay,electrophoretic mobility shift assay [Yeastract]; PMID 11572776, 12464633, 18303948, 24170807, 20385087
- FAR1 (cyclin-dependent protein serine/threonine kinase inhibiting protein FAR1): chromatin immunoprecipitation array,filter trap assay,northern blot [Yeastract]; PMID 11572776, 15343339, 18303948, 8649392, 12732146, 24170807 and 1 more
- CAR1 (arginase): array technology/partial DNA sequence identification by hybridization,enzymatic study [Yeastract]; PMID 9065690, 8455631, 20385592, 24170807
- DAK1 (dihydroxyacetone kinase): northern blot [Yeastract]; PMID 16278448, 24170807
- STE2 (alpha-factor pheromone receptor STE2): chromatin immunoprecipitation array,electrophoretic mobility shift assay,filter trap assay,footprinting,northern blot,tag visualisation by enzyme assay [Yeastract]; PMID 1961765, 12399584, 2673922, 11572776, 10894549, 15343339 and 9 more
- CLB1 (B-type cyclin CLB1): array technology/partial DNA sequence identification by hybridization,chromatin immunoprecipitation array,northern blot [Yeastract]; PMID 7565744, 20385592, 18303948, 16709784, 24170807
- MF(ALPHA)1 (Mf(Alpha)1p): chromatin immunoprecipitation array,footprinting [Yeastract]; PMID 24170807, 2673922, 18303948, 15604142

Transcription factor: MCM1 (transcription factor MCM1)
